microRNA set: RBMS2
Species: Homo sapiens
Database: miEAA, miRTarBase mature

microRNAs (128):
- hsa-miR-524-5p
- hsa-miR-221-3p
- hsa-miR-548aq-5p
- hsa-miR-4728-5p
- hsa-miR-548ar-5p
- hsa-miR-548ab
- hsa-miR-548an
- hsa-miR-548ad-5p
- hsa-miR-4768-3p
- hsa-miR-380-5p
- hsa-miR-450a-1-3p
- hsa-miR-7843-5p
- hsa-miR-30a-3p
- hsa-miR-563
- hsa-miR-548a-5p
- hsa-miR-6851-5p
- hsa-miR-7106-5p
- hsa-miR-3973
- hsa-miR-30d-3p
- hsa-miR-548c-5p
- hsa-miR-520d-5p
- hsa-miR-548j-5p
- hsa-miR-7977
- hsa-miR-665
- hsa-miR-6086
- hsa-miR-6748-5p
- hsa-miR-32-5p
- hsa-miR-6781-5p
- hsa-miR-377-5p
- hsa-miR-4690-3p
- hsa-miR-1271-3p
- hsa-miR-548as-5p
- hsa-miR-6888-5p
- hsa-miR-548y
- hsa-miR-7851-3p
- hsa-miR-149-3p
- hsa-miR-3122
- hsa-miR-548o-5p
- hsa-miR-6811-3p
- hsa-miR-25-5p
- hsa-miR-3689d
- hsa-miR-24-3p
- hsa-miR-6840-3p
- hsa-miR-550a-3-5p
- hsa-miR-143-5p
- hsa-miR-548ae-5p
- hsa-miR-548ay-5p
- hsa-miR-6779-5p
- hsa-miR-6871-5p
- hsa-miR-18b-5p
- hsa-miR-7703
- hsa-miR-6883-5p
- hsa-miR-1277-3p
- hsa-miR-3689a-3p
- hsa-miR-548bb-5p
- hsa-miR-6788-5p
- hsa-miR-559
- hsa-miR-194-5p
- hsa-miR-548ak
- hsa-miR-4537
- hsa-miR-1283
- hsa-miR-6721-5p
- hsa-miR-484
- hsa-miR-6799-5p
- hsa-miR-6832-5p
- hsa-miR-6780a-5p
- hsa-miR-4284
- hsa-miR-5690
- hsa-miR-4276
- hsa-miR-30b-3p
- hsa-miR-214-5p
- hsa-miR-3192-5p
- hsa-miR-4325
- hsa-miR-525-3p
- hsa-miR-548d-5p
- hsa-miR-6856-3p
- hsa-miR-887-5p
- hsa-miR-363-3p
- hsa-miR-6785-5p
- hsa-miR-3178
- hsa-miR-222-3p
- hsa-miR-3975
- hsa-miR-548i
- hsa-miR-455-3p
- hsa-miR-548am-5p
- hsa-miR-6879-5p
- hsa-miR-6514-3p
- hsa-miR-5693
- hsa-miR-548h-5p
- hsa-miR-1273h-5p
- hsa-miR-6513-5p
- hsa-miR-4484
- hsa-miR-6516-5p
- hsa-miR-30c-2-3p
- hsa-miR-25-3p
- hsa-miR-383-3p
- hsa-miR-3689b-3p
- hsa-miR-550a-5p
- hsa-miR-6735-5p
- hsa-miR-26b-5p
- hsa-miR-92b-3p
- hsa-miR-4802-5p
- hsa-miR-490-3p
- hsa-miR-5190
- hsa-miR-6499-3p
- hsa-miR-8082
- hsa-miR-4436b-3p
- hsa-miR-548b-5p
- hsa-miR-873-5p
- hsa-miR-524-3p
- hsa-miR-548w
- hsa-miR-30e-3p
- hsa-miR-6499-5p
- hsa-miR-658
- hsa-miR-3689c
- hsa-miR-92a-3p
- hsa-miR-3913-5p
- hsa-miR-367-3p
- hsa-miR-4802-3p
- hsa-miR-548au-5p
- hsa-miR-5685
- hsa-miR-6776-5p
- hsa-miR-548ap-5p
- hsa-miR-4632-5p
- hsa-miR-4534
- hsa-miR-942-3p
- hsa-miR-6741-5p
- hsa-miR-30c-1-3p
